# GO0032755 positive regulation of interleukin 6 production

Organism: Homo sapiens
Source: miEAA, miRWalk GO mature

microRNAs (41):
hsa-miR-203a-3p hsa-mir-186 hsa-miR-150-5p hsa-miR-155-5p hsa-miR-197-3p hsa-miR-192-5p hsa-miR-146a-5p hsa-miR-26b-5p hsa-miR-186-5p hsa-miR-221-3p hsa-miR-92a-3p hsa-miR-30a-5p hsa-miR-193b-3p hsa-miR-324-5p hsa-miR-125b-5p hsa-miR-16-5p hsa-miR-22-3p hsa-miR-214-3p hsa-miR-335-5p hsa-let-7a-5p hsa-miR-124-3p hsa-miR-21-5p hsa-miR-744-5p hsa-miR-331-3p hsa-miR-215-5p
hsa-miR-191-5p hsa-let-7i hsa-miR-204-5p hsa-miR-27b-3p hsa-miR-98-5p hsa-miR-128-3p hsa-let-7i-5p hsa-miR-19b-3p hsa-miR-106b-5p hsa-miR-1-3p hsa-let-7d-5p hsa-miR-105-5p hsa-miR-26a-5p hsa-miR-23a-3p hsa-miR-19a-3p hsa-miR-365a-3p
